negative regulation of cytokine-mediated signaling pathway
Homo sapiens, Gene Ontology annotations

Any process that stops, prevents, or reduces the frequency, rate or extent of the cytokine mediated signaling pathway.

Identifier: GO:0001960
Synonyms: down regulation of cytokine mediated signaling pathway; down-regulation of cytokine mediated signaling pathway; downregulation of cytokine mediated signaling pathway; negative regulation of cytokine and chemokine mediated signaling pathway; negative regulation of cytokine mediated signaling pathway; negative regulation of cytokine mediated signalling pathway
Parent terms: is a regulation of cytokine-mediated signaling pathway; is a negative regulation of signal transduction; is a negative regulation of response to cytokine stimulus
Regulates: negatively regulates cytokine-mediated signaling pathway
Child terms with annotated genes: negative regulation of tumor necrosis factor-mediated signaling pathway (34); negative regulation of type II interferon-mediated signaling pathway (8); negative regulation of type I interferon-mediated signaling pathway (21); negative regulation of chemokine-mediated signaling pathway (10); negative regulation of interleukin-6-mediated signaling pathway (11); negative regulation of Kit signaling pathway (1); negative regulation of interleukin-2-mediated signaling pathway (1); negative regulation of interleukin-4-mediated signaling pathway (2); negative regulation of macrophage colony-stimulating factor signaling pathway (3); negative regulation of interleukin-17-mediated signaling pathway (2); negative regulation of interleukin-18-mediated signaling pathway (1); negative regulation of interleukin-1-mediated signaling pathway (14)
Aspect: biological process
Evidence codes: IBA biological aspect of ancestor; IC inferred by curator; IDA direct assay; IEA electronic annotation; IMP mutant phenotype; ISS sequence or structural similarity; NAS non-traceable author statement

Genes annotated directly (18):
- MIR29B1 (microRNA 29b-1): acts upstream of, IDA (has input IL32) PMID:23729669
- IL11 (interleukin 11): involved in, NAS PMID:37985757
- IL6ST (interleukin 6 cytokine family signal transducer): involved in, NAS PMID:37985757
- SORL1 (sortilin related receptor 1): involved in, IDA PMID:26858303
- IL1RN (interleukin 1 receptor antagonist): involved in, IEA
- PALM3 (paralemmin 3): involved in, IDA PMID:21187075; IBA
- IL6 (interleukin 6): involved in, NAS PMID:8702737
- IRAK3 (interleukin 1 receptor associated kinase 3): involved in, IC PMID:12150927; IEA
- ZNF675 (zinc finger protein 675): involved in, IDA PMID:11751921
- PTPRC (protein tyrosine phosphatase receptor type C): involved in, ISS; IEA
- PXDN (peroxidasin): involved in, IEA
- IL36RN (interleukin 36 receptor antagonist): involved in, IMP PMID:23147407
- MIR21 (microRNA 21): involved in, IDA (has input IL12A) PMID:30106099
- MIR520C (microRNA 520c): involved in, IDA (has input CXCL8) PMID:29048659
- SIGIRR (single Ig and TIR domain containing): involved in, ISS; IEA
- MIR20A (microRNA 20a): involved in, IDA (has input OSM; part of negative regulation of inflammatory response) PMID:28972028
- MIR125A (microRNA 125a): acts upstream of, ISS (has input IL16; occurs in lung) PMID:30089723
- IL11RA (interleukin 11 receptor subunit alpha): involved in, NAS PMID:37985757

Complexes and other annotated entities (3):
- Interleukin-6 antagonist complex: involved in, NAS PMID:8702737
- hsa-miR-23b-3p: acts upstream of or within, IDA (has input IL11) PMID:29901200
- IL11-sIL11RA-sIL-6ST receptor-ligand buffering complex: involved in, NAS PMID:37985757

Further genes annotated to more specific terms (86):
- ACKR5 (atypical chemokine receptor 5)
- ADIPOQ (adiponectin, C1Q and collagen domain containing)
- ANXA4 (annexin A4)
- APOA1 (apolipoprotein A1)
- ARG1 (arginase 1)
- BIRC7 (baculoviral IAP repeat containing 7)
- BIRC8 (baculoviral IAP repeat containing 8)
- CACTIN (cactin, spliceosome C complex subunit)
- CARD16 (caspase recruitment domain family member 16)
- CARD8 (caspase recruitment domain family member 8)
- CCDC3 (coiled-coil domain containing 3)
- CCL5 (C-C motif chemokine ligand 5)
- CNOT7 (CCR4-NOT transcription complex subunit 7)
- CYLD (CYLD lysine 63 deubiquitinase)
- DCST1 (DC-STAMP domain containing 1)
- DICER1 (dicer 1, ribonuclease III)
- DNAJA3 (DnaJ heat shock protein family (Hsp40) member A3)
- EIF4E2 (eukaryotic translation initiation factor 4E family member 2)
- F2RL1 (F2R like trypsin receptor 1)
- GAS6 (growth arrest specific 6)
- GIGYF2 (GRB10 interacting GYF protein 2)
- GPS2 (G protein pathway suppressor 2)
- GSTP1 (glutathione S-transferase pi 1)
- H2BC11 (H2B clustered histone 11)
- IL1A (interleukin 1 alpha)
- IL1B (interleukin 1 beta)
- IL1R1 (interleukin 1 receptor type 1)
- IL1R2 (interleukin 1 receptor type 2)
- IL1RAP (interleukin 1 receptor accessory protein)
- ISG15 (ISG15 ubiquitin like modifier)
- METTL3 (methyltransferase 3, N6-adenosine-methyltransferase complex catalytic subunit)
- MIR101-1 (microRNA 101-1)
- MIR125B1 (microRNA 125b-1)
- MIR130A (microRNA 130a)
- MIR135A1 (microRNA 135a-1)
- MIR146A (microRNA 146a)
- MIR152 (microRNA 152)
- MIR24-1 (microRNA 24-1)
- MIR26A1 (microRNA 26a-1)
- MIR27A (microRNA 27a)
- MIR27B (microRNA 27b)
- MIR98 (microRNA 98)
- MIR99A (microRNA 99a)
- MIRLET7A1 (microRNA let-7a-1)
- MIRLET7C (microRNA let-7c)
- MIRLET7E (microRNA let-7e)
- MMP12 (matrix metallopeptidase 12)
- MUL1 (mitochondrial E3 ubiquitin protein ligase 1)
- NAIP (NLR family apoptosis inhibitory protein)
- NLRC5 (NLR family CARD domain containing 5)
- NLRP2B (NLR family pyrin domain containing 2B)
- NOL3 (nucleolar protein 3)
- NR1H2 (nuclear receptor subfamily 1 group H member 2)
- NR1H3 (nuclear receptor subfamily 1 group H member 3)
- NR1H4 (nuclear receptor subfamily 1 group H member 4)
- OAS1 (2'-5'-oligoadenylate synthetase 1)
- OAS3 (2'-5'-oligoadenylate synthetase 3)
- OTOP1 (otopetrin 1)
- OTUD4 (OTU deubiquitinase 4)
- PADI2 (peptidyl arginine deiminase 2)
- PARP14 (poly(ADP-ribose) polymerase family member 14)
- PELI3 (pellino E3 ubiquitin protein ligase family member 3)
- PPARG (peroxisome proliferator activated receptor gamma)
- PPP2CB (protein phosphatase 2 catalytic subunit beta)
- PTPN2 (protein tyrosine phosphatase non-receptor type 2)
- PYDC1 (pyrin domain containing 1)
- PYDC2 (pyrin domain containing 2)
- RFFL (ring finger and FYVE like domain containing E3 ubiquitin protein ligase)
- RNF113A (ring finger protein 113A)
- ROBO1 (roundabout guidance receptor 1)
- SAMHD1 (SAM and HD domain containing deoxynucleoside triphosphate triphosphohydrolase 1)
- SH2B3 (SH2B adaptor protein 3)
- SLIT2 (slit guidance ligand 2)
- SLIT3 (slit guidance ligand 3)
- SMIM30 (small integral membrane protein 30)
- STAP1 (signal transducing adaptor family member 1)
- STAT2 (signal transducer and activator of transcription 2)
- TAX1BP1 (Tax1 binding protein 1)
- TRAIP (TRAF interacting protein)
- TREM2 (triggering receptor expressed on myeloid cells 2)
- TTLL12 (tubulin tyrosine ligase like 12)
- USP18 (ubiquitin specific peptidase 18)
- USP25 (ubiquitin specific peptidase 25)
- XIAP (X-linked inhibitor of apoptosis)
- YTHDF2 (YTH N6-methyladenosine RNA binding protein F2)
- YTHDF3 (YTH N6-methyladenosine RNA binding protein F3)
